# Gastrointestinal Neoplasms

Organism: Mus musculus
Source: Rat Genome Database disease ontology annotations
Further genes annotated only to more specific terms: 11565
Evidence codes: IMP mutant phenotype; ISO sequence orthology

Tumors or cancer of the GASTROINTESTINAL TRACT, from the MOUTH to the ANAL CANAL.

Genes annotated directly (11):
- Apc (APC, WNT signaling pathway regulator): ISO from CTD PMID:21297660
- Cd44 (CD44 antigen): ISO PMID:18091389
- Cxcr4 (C-X-C motif chemokine receptor 4): ameliorates, ISO PMID:15994964
- Erbb2 (erb-b2 receptor tyrosine kinase 2): ISO from CTD PMID:21673877
- Ercc1 (excision repair cross-complementing rodent repair deficiency, complementation group 1): disease progression, ISO PMID:20461087
- Gdf15 (growth differentiation factor 15): ISO from CTD PMID:24440808
- Hic1 (hypermethylated in cancer 1): ISO from CTD PMID:21297660
- Kit (Kit proto-oncogene receptor tyrosine kinase): ISO PMID:9697690
- Pik3ca (phosphatidylinositol-4,5-bisphosphate 3-kinase catalytic subunit alpha): ISO PMID:16847462
- Ptch1 (patched 1): IMP PMID:19321799
- Pten (phosphatase and tensin homolog): ISO PMID:16847462

Identifier: DOID:9006796
Synonyms: Gastrointestinal Cancer; Gastrointestinal Cancers; Gastrointestinal Neoplasm
Parent terms: is a gastrointestinal system disease; is a Digestive System Neoplasms
Child terms with annotated genes: gastrointestinal system benign neoplasm (2412); Zollinger-Ellison syndrome (3); gastrointestinal system cancer (11418); Gallbladder Neoplasms (79); Esophageal Neoplasms (5572); Stomach Neoplasms (6541); Intestinal Neoplasms (4498); Blue Rubber Bleb Nevus Syndrome (2); Multiple Polyps and Recurrent Inflammatory Fibroid, Gastrointestinal (1); gastrointestinal stromal tumor (83)
